geleophysic dysplasia 3
Homo sapiens, GenCC gene-disease validity submissions

Identifier: MONDO:0054722

Genes (1):
- LTBP3 (latent transforming growth factor beta binding protein 3): limited (autosomal dominant, Ambry Genetics); strong (autosomal dominant, Labcorp Genetics (formerly Invitae)) PMID:27068007; strong (autosomal dominant, PanelApp Australia) PMID:19344874 PMID:25669657; strong (autosomal recessive, PanelApp Australia) PMID:19344874 PMID:25669657
